Organism: Mus musculus
Source: miEAA, NPInter mature

microRNAs (1):
- mmu-miR-6240

microRNA set: Pcdhb5
